Set1C/COMPASS complex
Sus scrofa, Gene Ontology annotations

A conserved protein complex that catalyzes methylation of histone H3. In Saccharomyces the complex contains Shg1p, Sdc1p, Swd1p, Swd2p, Swd3p, Spp1p, Bre2p, and the trithorax-related Set1p; in mammals it contains the catalytic subunit (SETD1A or SETD1B), WDR5, WDR82, RBBP5, ASH2L/ASH2, CXXC1/CFP1, HCFC1 and DPY30.

Identifier: GO:0048188
Synonyms: COMPASS complex; Set1/COMPASS complex; Set1C
Parent terms: is a histone methyltransferase complex
Aspect: cellular component
Evidence codes: IBA biological aspect of ancestor; IEA electronic annotation

Genes annotated directly (2):
- BOD1L1 (biorientation of chromosomes in cell division 1 like 1): part of, IBA; IEA
- WDR82 (WD repeat domain 82): part of, IBA; IEA

Genes annotated directly: part of, IEA; IBA (5):
RBBP5, SETD1B, A0A8W4FQ02, SETD1A, ASH2L

Genes annotated directly: part of, IEA (6):
CXXC1, DPY30, DYDC1, DYDC2, HCFC1, HCFC2
